Organism: Homo sapiens
Source: SynGO expert annotations, shown on human orthologs

Genes annotated directly (1):
- CNR2 (cannabinoid receptor 2): (Intact tissue, Antagonist / agonist, Electrophysiology) PMID 27133464

Further genes annotated to more specific terms (4):
CNRIP1 FAAH NRXN1 PAK1

Synaptic term: trans-synaptic signaling by endocannabinoid, modulating synaptic transmission
Identifier: GO:0099553
Parent terms: under trans-synaptic signaling by endocannabinoid
Child terms with annotated genes: regulation of trans-synaptic signaling by endocannabinoid, modulating synaptic transmission (4)
